# RELA (RELA proto-oncogene, NF-kB subunit)

Organism: Homo sapiens
Source: ChEA3 tissue library, brain
Content: genes co-expressed with the factor in samples of this tissue

Co-expressed genes (300):
ARHGDIA PRKCSH ZYX ACTN4 P4HB TMEM259 RAVER1 SLC4A2 FURIN BSG TLN1 GANAB TIMP2 PKM TAGLN2 SBNO2 BCL9L RAB5C ADAM15 PIEZO1 PRRC2A PPAN-P2RY11 ACADVL CTSD PLXNB2
EHBP1L1 PKN1 CHPF NIBAN2 RAB1B SEC61A1 CAPN1 LASP1 ANAPC2 INTS1 CAPNS1 NUCB1 GRN GJD3 SELENON FLII CDC42EP1 PLEC CALR CD81 CAVIN1 AKT1 WDR1 IRAK1 TSSK5P
TGFB1 EIF4G1 RUSF1 LAMP1 ISY1-RAB43 TESK1 ATN1 TFE3 GIPC1 BAG6 RPS6KA4 ITPR3 PXN SCAF1 TICAM1 S100A16 ARFGAP1 CTSZ PSAP SHC1 CLPTM1 LTBP3 SCARF2 TRIM28 SQSTM1
RHOC MSN PFN1 CIC PLXND1 SLC7A5 ERF CAPN2 UBA1 HLA-C S100A11 PPP6R1 EFEMP2 CLUH MLF2 FBRS ITGA3 CERS2 ZBTB7B OGFR NCOR2 ECE1 G6PD SF3A2 SSH3
LAMB2 LRP10 ATXN2L POLR2A MYOF TTYH3 U2AF2 ALDOA FLNC ANKRD52 MYH9 LAMA5 NACC1 AGRN PNPLA6 ZNF865 GRINA NDST1 HLA-A TEKTIP1 ARHGEF2 TRAF7 TPP1 LMF2 AP2B1
MAFK NFE2L1 ARF1 RRBP1 GNB2 HNRNPL SLC12A4 MAZ ATP6AP1 EHD2 GALNT2 MAF1 NLGN2 PACS1 FLNA TRIM47 UPF1 PLOD1 TAP2 MTSS2 PYGB STRN4 MGAT4B GNB1 MYO1C
SUN2 GPAA1 EEF2 XXBAC-BPG246D15.9 TCIRG1 PEA15 FAM20C TPD52L2 CHERP SPEG RIC8A LGALS3BP LRP1 SQOR PCDHGC3 SHB ZSWIM8 RAB7A GAS2L1 PFKP MAN1B1 ARHGEF1 SEPTIN9 MT2A IRF2BP1
HCG4P7 HLA-E LLGL1 ARHGAP4 CTSA LRRC59 FADS2 DPP7 QSOX1 MYO9B IDUA GNAI2 NDOR1 TUBB4B TGM2 FLNB PLP2 SPATA20 APLP2 VARS1 AP2M1 EPHX1 SEC16A PVR FASTK
HDAC10 SMTN BTBD2 FBXW5 SBF1 ENG ARAP1 GPC1 SMG5 CIZ1 CSF1 MAP4 DVL1 SDF4 LENG8 CDC37 PTPN23 CLIC4 MED15 RIPOR1 ARHGAP23 RHOB CLIP2 PNPLA2 ZC3H7B
TAOK2 PDGFRB GNAS SGTA CRAT ASIC3 TMEM184B SCAP TMBIM1 PARP10 CNOT12 TMEM94 NUMA1 KRT80 FZR1 SNRNP70 EIF3B PCNX3 KLHL17 NOMO1 SYMPK CENPB GPR107 LY6E FSCN1
SHISA5 EPS8L2 MAST2 WDR6 ACTN1 MBOAT7 ZMIZ2 TGFBR2 OSMR USF2 LGALS1 SPARC TMEM132A HDLBP CARM1 SLC16A13 BCL2L1 PRKAG3 PDIA3 GBF1 SREBF2 TBC1D10B COPZ2 EIF4H SLC39A7
BHLHA15 GRK2 INF2 FKBP10 DDR1 SLC9A3 PLOD3 FKBP8 DLST BLTP2 SFXN3 SLC75A1 CADM4 ABCD1 MOGS RNF167 HGS TNFRSF12A ATG2A USP5 FOSL2 TYK2 TNPO2 MGRN1 SENP3
